positive regulation of carotenoid biosynthetic process
Arabidopsis thaliana, Gene Ontology annotations

Any process that activates or increases the frequency, rate or extent of carotenoid biosynthetic process.

Identifier: GO:1904143
Synonyms: positive regulation of carotenoid anabolism; positive regulation of carotenoid biosynthesis; positive regulation of carotenoid formation; positive regulation of carotenoid synthesis; up regulation of carotenoid anabolism; up regulation of carotenoid biosynthesis
Parent terms: is a regulation of isoprenoid metabolic process; is a positive regulation of lipid biosynthetic process
Regulates: positively regulates carotenoid biosynthetic process
Aspect: biological process
Evidence codes: IGI genetic interaction; IMP mutant phenotype

Genes annotated directly (4):
- ACDO1 (Protein kinase superfamily protein): involved in, IMP PMID:25882344
- AT5G06130 (chaperone protein dnaJ-like protein): acts upstream of or within, IGI with AT5G61670 PMID:25675505
- AT5G61670 (orange protein): acts upstream of or within, IMP PMID:25675505
- BPG2 (P-loop containing nucleoside triphosphate hydrolases superfamily protein): involved in, IMP PMID:22526496
